sin-3 (Paired amphipathic helix protein sin-3)
Caenorhabditis elegans, ChIP-Atlas target genes

Method: ChIP-seq peaks within 1 kb of the transcription start site, averaged over public experiments; at most 1,000 genes are listed

Genes ranked by mean peak score (1000):
Y32G9A.2, mig-5, cct-1, eelo-2, gex-3, tba-2, C47B2.2, rpl-22, ify-1, C47G2.4, Y53F4B.9, Y53F4B.11, Y87G2A.18, Y87G2A.1, ins-39, top-2, npp-3, T10E9.8, T10E9.2, phb-2, rps-23, dpm-3, lin-23, eif-3.C, wrt-5,
pcn-1, sec-61.G, F32D8.7, F32D8.13, gtbp-1, glt-3, K08F4.3, rab-18, par-2, kbp-4, rps-15A, polh-1, F53A3.7, cup-14, ndub-8, cct-8, Y55F3AR.2, nbet-1, Y59E9AL.36, tra-3, dld-1, nspg-9, pqn-21, cye-1, set-21,
rpl-7A, Y25C1A.8, pabp-2, marc-3, vps-72, C17E4.11, rps-16, mut-15, fib-1, tasp-1, rnf-113, K01G5.10, asb-2, R07E4.5, R07E4.3, mrpl-37, lin-38, fbxl-2, klp-18, cogc-2, cdc-48.1, C06A1.6, rpl-35, fau-1, rpl-39,
C26F1.3, vps-22, C27F2.9, R04F11.5, R04F11.2, mak-2, mcm-2, H05C05.2, ttc-7, ddp-1, fbxb-58, zip-4, nol-58, glr-6, hyls-1, hpo-9, ubc-7, set-16, drr-2, hsp-6, C37H5.5, R04F11.3, tre-1, dad-1, fbxa-90,
efl-1, nra-2, lin-53, rfc-4, eef-1A.1, patr-1, dna-2, jtr-1, Y77E11A.7, ubr-5, F29D10.1, rpl-37A, bop-1, rpl-11.2, tag-281, tag-280, aipl-1, rpl-6, mcm-7, hpo-18, figl-1, dnsn-1, C24H12.4, usp-3, rps-6,
fipr-17, exos-1, Y48A6B.3, lin-36, mrpl-15, Y32H12A.8, W03A5.2, iff-2, F54C9.14, rpl-14, gpap-1, scpr-1, rpl-19, hel-1, C26D10.4, rpb-3, pas-4, rps-28, Y41D4B.4, thoc-7, nol-10, cec-5, Y62E10A.3, mfsd-13.1, imb-1,
aps-2, gsox-1, sri-5, rsr-1, Y80D4G.2, T27A8.7, rps-20, ekl-4, rcat-1, fan-1, lem-3, K07A1.17, rps-4, Y43B11AR.3, misc-1, B0432.10, trap-2, ile-2, mrpl-47, ska-3, rps-12, rps-17, rpl-34, ppm-1.H, vha-15,
pqn-59, pqn-70, ucr-2.1, rpl-36A, nuo-1, nmat-1, nbs-1, C09H10.4, cnk-1, atp-2, C34E10.12, C34E10.10, vha-12, Y39B6A.43, ntl-11, rps-19, hsr-9, vha-8, C17H12.2, Y41E3.1, ztf-7, mdt-19, apb-1, npp-22, rpl-38,
F19F10.11, C50E3.5, AH10.2, gmn-1, Y75B8A.18, skp-1, nos-3, Y53C12B.1, abcf-2, T27E9.2, F16B12.6, sec-24.1, rbg-2, T22C1.12, pafo-1, C55A6.7, rpl-10a, Y71F9AL.9, fust-1, scc-1, rpn-5, C09D4.4, ttr-20, ama-1, kle-2,
C29E4.12, F40E3.3, Y105E8A.14, plk-1, fdx-2, swp-1, rpl-23, glit-1, dnj-14, pash-1, rps-3, sna-3, pig-1, rde-4, cox-14, Y70G10A.4, prp-19, emb-1, K10D2.5, lin-9, Y17G7B.18, snt-2, rps-29, Y75B8A.19, W09C5.12,
rpl-41.2, rpl-41.1, puf-9, atat-2, C55C3.8, C26H9A.3, rpl-3, citk-1, rbc-2, ndua-8, Y54F10AM.15, ccar-1, Y53F4B.7, rpl-29, B0513.4, rpn-9, T06D8.9, ruvb-2, T22D1.18, rps-10, tmem-39, Y34D9A.3, rps-15, F36A2.9, spd-1,
spin-4, rsp-3, pkhm-2, Y53C12A.6, puf-12, pas-7, F58F12.1, mek-5, C37A2.8, taf-6.2, Y37E11AL.3, rplp-1, phb-1, ceh-39, rpl-27A, T26C11.9, ccdc-12, Y69A2AR.18, pck-2, gnrr-1, nduf-11, seip-1, zyg-1, sam-4, ddl-1,
F59E12.17, pcf-11, swsn-3, atg-9, rps-24, T07A9.14, rab-5, nmat-2, ndk-1, cert-1, gcy-35, T04D3.5, rpl-12, lin-54, nurf-1, kbp-3, vha-3, vha-11, Y38F2AL.12, zip-11, mcm-4, Y39G10AR.32, T26A8.4, pdtf-1, srpa-68,
srh-16, atp-3, F27C1.2, rsp-6, C33H5.13, rpl-18, let-99, hsb-1, zwl-1, sec-61.A, rps-18, dpl-1, dot-1.1, Y53F4B.26, spcs-3, K12H4.5, K12H4.3, rps-21, copb-2, ets-6, mrps-7, cct-6, alh-9, Y57G11C.3, ucr-1,
ddx-15, kin-19, nefr-1, sep-1, lst-4, gmps-1, cap-2, iff-1, rga-8, vps-60, F41E6.15, plrg-1, hrpa-1, pir-2, ife-3, B0348.10, Y105C5A.1272, Y105C5A.1268, sco-1, pqn-20, rplp-2.1, etfm-1, C01F1.6, rml-4, malt-1,
ceh-38, tbc-14, rsp-7, lact-3, snu-13, npp-12, T23H2.3, unc-59, W09C5.1, trf-2, fubl-3, sec-16A.2, lsy-2, rpl-17, aps-3, Y48G8AL.7, hst-6, pph-4.1, Y75B8A.31, C55A6.11, smg-8, prcc-1, F28C10.3, C39E9.12, arid-1,
nsun-1, ppm-1.A, phm-2, dnj-11, F38A5.2, agt-2, F09E5.3, sucl-1, atx-2, ecps-1, rps-13, nfx-1, ptpn-22, cox-6B, nduc-2, Y71H2AM.20, rpb-8, rars-1, cdt-1, ciao-1, rpl-15, K11H12.8, K11H12.1, rpl-13A, lias-1,
rsl-24D1, hat-1, M03C11.3, npp-9, golg-4, F59A2.5, snr-3, rsp-5, C53C11.4, dnj-9, zhit-1, isp-1, islo-1, rpl-13, daf-31, K07H8.2, nucl-1, C36B1.9, emb-5, F28H1.5, orc-5, cyb-1, B0205.9, Y46E12BL.2, sqd-1,
tipn-1, col-71, Y49F6B.2, F59A6.11, mrpl-45, Y119D3B.12, lam-1, W03F8.4, hsp-60, Y22D7AL.10, div-1, cor-1, hex-3, fbxb-85, tmie-1, T05A12.4, T05A12.3, adm-2, Y73F8A.14, rpn-3, hsp-110, daf-18, garr-1, W05H12.4, C01A2.1,
icd-2, pdi-6, F56C9.10, wwp-1, txdc-9, popl-1, mrps-17, clu-1, prp-40, mes-2, tomm-20, wve-1, isy-1, R06C1.4, smu-1, sod-2, sin-3, vbh-1, mrpl-17, spe-48, spgt-1, sec-3, gsp-2, trpp-11, acy-1,
trp-2, tbc-10, unc-69, unc-50, sas-7, ostf-4, clec-104, cyn-3, ppfr-2, D2092.10, ubq-2, frg-1, ZK1010.2, eef-1G, ctf-4, pld-1, C04G6.2, rsp-2, rsp-1, cpsf-1, rps-7, F23C8.8, ZK1053.2, npp-8, haf-3,
F57A10.2, eel-1, slrp-1, smu-2, rps-8, Y49F6B.8, E01B7.2, C06H5.8, rps-9, lsm-1, rpn-12, rad-23, mcrs-1, atp-1, phf-34, dnj-1, B0035.15, Y54E10A.6, ppm-1.D, Y54F10BM.13, unc-85, spot-1, B0361.11, clec-9, rpl-5,
pola-1, col-38, Y47D3A.1, ran-1, dkc-1, jhdm-1, ubr-4, ssb-1, eef-2, clsp-1, simr-1, C06A5.3, lig-1, C29A12.1, spe-45, npp-14, cel-1, npp-20, hxk-3, eor-1, pdhk-2, Y94H6A.3, mrpl-12, Y39A1A.22, Y39A1A.21,
Y39A1A.20, ani-1, prp-8, bath-42, sti-1, hrpk-1, pdr-1, mdt-29, cyk-4, ppm-2, gbas-1, F17E5.2, rpl-26, cpf-1, set-26, tsr-2, Y55B1AR.2, lin-7, Y54G11A.9, Y54G11A.17, elof-1, tag-65, ccz-1, zen-4, eef-1B.1,
aco-2, prmt-1, cdkr-3, mrpl-40, attf-3, F54C4.4, eef-1A.2, mdh-2, F20H11.4, pbs-1, K08D12.3, let-630, hcp-6, rpl-30, pab-1, Y67H2A.2, T10B5.3, eor-2, ZK643.5, ZK643.2, unc-33, C31E10.6, C31E10.5, mrpl-55, vps-39,
C09H10.5, spcs-2, mrg-1, trap-1, rpb-11, W01G7.4, hst-2, ubxn-6, eif-1.A, H06H21.37, xrn-2, T26E3.4, mrps-21, jmjd-1.2, F29B9.11, imb-3, ZC13.1, rbd-1, T23F6.3, Y59C2A.3, rps-5, rpsa-1, rpb-6, rbg-3, dohh-1,
B0393.8, vig-1, pfs-2, agl-1, hpr-17, htz-1, isw-1, rbc-1, erd-2.1, micu-1, F32A11.1, rps-27A, penr-1, C15C6.3, tsn-1, F10G7.9, atm-1, R05F9.9, F56C11.3, snf-10, rsp-4, ndx-6, thum-1, B0353.1, pqn-51,
K11D12.14, syf-2, K04G7.1, sld-2, larp-5, brc-1, acs-19, cid-1, selt-1.1, rpl-31, sac-2, cash-1, hmgs-1, F25B4.4, rnf-1, ints-1, psf-1, dtmk-1, R53.4, Y119C1B.10, D1007.15, utp-20, Y43F4B.10, ego-2, Y53H1C.3,
rps-2, C49H3.12, Y57G11C.8, nduf-2.2, par-5, M117.3, chaf-2, Y73F8A.26, Y71G12B.30, C09E9.1, mif-4, ipla-6, hrpu-2, cyc-2.1, ZK1010.10, mog-3, casc-3, tcer-1, ZK1127.5, gad-1, erfa-1, tbc-11, pifk-1B, nhr-47, dnj-19,
tin-9.2, exos-4.1, dli-1, rpt-1, ima-3, rpl-7, rab-7, rab-11.1, mex-1, W03C9.5, Y62H9A.7, nhx-8, pqn-80, snr-6, Y49E10.16, rpl-8, calf-1, bmy-1, F09E5.11, rbm-5, mrpl-23, fars-1, T08B2.15, Y53C12A.3, tub-2,
Y71G12A.5, rps-11, snpc-4, rpl-35A, farl-11, toc-1, daf-41, rplp-2.2, popl-7, agt-1, Y62E10A.24, spg-7, rpl-18A, Y17G9B.5, ndab-2, smk-1, egl-45, kcmf-1, rps-25, pix-1, cox-5A, eef-1B.2, zfp-3, sas-5, piit-1,
ucr-11, smr-1, rpl-21, C14B9.10, wapl-1, rpl-37.1, R11A5.6, ddx-17, aip-1, D2005.4, D2005.3, tif-1A, npp-19, prx-1, mgrn-1, taf-3, F44B9.8, vps-24, rnh-1.0, pigb-1, eif-1, K08D8.6, K08D8.1, C14A11.9, atg-3,
rgs-5, lgg-3, B0336.7, Y92H12BM.1, col-52, mdt-27, sgt-1, btbd-10, com-1, F07H5.13, nasp-2, T14G11.1, F40F8.11, T04F8.2, madd-3, urm-1, taf-11.3, F33H2.8, F33H2.3, hrpr-1, klc-2, cct-3, F54A3.6, rbm-25, W04D2.4,
T28H10.1, mask-1, bltp-3B, spas-1, rpl-28, mrpl-49, zfyv-19, tag-77, mes-6, cks-1, C09G4.4, trr-1, dbt-1, athp-1, C47D12.2, tag-342, Y54G11A.2, rab-1, C39F7.5, dlc-1, pole-3, cyb-3, T06E6.1, let-858, srh-71,
prp-18, mccc-1, T10D4.6, taf-12, rbm-39, rga-1, aars-1, M01E5.4, C18B2.4, scm-1, Y51B9A.5, dpy-22, mrpl-9, kin-3, attf-5, R12C12.6, mrck-1, C50B6.3, hcp-1, C34C12.8, snf-6, mtg-1, ppk-2, pisy-1, cox-4,
F44E7.5, vps-32.1, icd-1, C56C10.7, pqn-41, B0524.6, F36A2.7, tbca-1, eif-2gamma, F53H4.6, rpl-4, B0041.8, dph-7, ubql-1, pdi-3, npp-18, F39C12.1, Y59C2A.2, C33C12.10, F26F2.7, san-1, ZC328.5, stau-1, sec-22, pfd-1,
F01G4.6, nrde-2, nrd-1, eaf-1, atad-3, Y54B9A.1, pqn-87, swsn-6, perm-3, hrpu-1, K02E2.11, usp-4, C07H6.9, sap-140, F48E8.8, apd-3, praf-3, nap-1, C27C12.4, C27C12.1, tag-123, pri-1, frm-5.2, F58A4.6, sre-40,
kup-1, pold-1, npp-10, cyk-3, C08H9.16, cbp-1, ran-5, gyf-1, myrf-1, mpz-5, cnnm-2, R04E5.9, cmtr-1, C16H3.3, prx-19, swsn-7, Y53G8AR.8, Y53G8AR.6, sec-6, K05C4.7, attf-2, F09G2.2, cdc-6, acin-1, mcd-1,
tiar-1, lelo-4, C18A3.10, F54H12.5, Y41D4A.6, Y41D4A.4, skpt-1, ppm-1.G, dagl-2, alh-11, T17H7.7, vha-14, trap-3, sec-61.B, cyc-1, ntl-2.1, Y18D10A.4, ZK829.7, cdk-7, F26F2.8, mtr-4, catp-6, cmtr-2, C09D4.6, ntl-4,
npp-27, C49H3.4, vha-1, stt-3, sqv-3, phf-14, gen-1, csn-1, ekl-5, W08E3.4, mig-32, F11A10.6, pcaf-1, wip-1, tram-1, larp-1, C24F3.2, krr-1, gei-6, strm-1, cic-1, meic-1, knl-1, C02F5.2, C02F5.10
